Set: jam3
Species: Homo sapiens
Database: Harmonizome dataset GeneRIF Biological Term Annotations
Description: junctional adhesion molecule 3. Tight junctions represent one mode of cell-to-cell adhesion in epithelial or endothelial cell sheets, forming continuous seals around cells and serving as a physical barrier to prevent solutes and water from passing freely through the paracellular space. The protein encoded by this immunoglobulin superfamily gene member is localized in the tight junctions between high endothelial cells. Unlike other proteins in this family, the this protein is unable to adhere to leukocyte cell lines and only forms weak homotypic interactions. The encoded protein is a member of the junctional adhesion molecule protein family and acts as a receptor for another member of this family. A mutation in an intron of this gene is associated with hemorrhagic destruction of the brain, subependymal calcification, and congenital cataracts. Alternative splicing results in multiple transcript variants.[provided by RefSeq, Apr 2011] (NCBI Entrez Gene Database, 83700)
Set type: biological term
Association: gene-biological term associations from literature-supported statements describing functions of genes
Measurement: association by literature curation

Genes (3):
JAM3 JAM2 ITGAM
